microRNA set: Fuca1
Species: Mus musculus
Database: miEAA, miRTarBase mature

microRNAs (1):
mmu-miR-124-3p
